Organism: Homo sapiens
Source: Harmonizome dataset InterPro Predicted Protein Domain Annotations
Set type: protein domain
Association: protein-protein domain associations by sequence similarity to domain signatures
Measurement: association by computational motif search

Genes (9):
- HLA-DQB1 (major histocompatibility complex, class II, DQ beta 1)
- HLA-DRB3 (major histocompatibility complex, class II, DR beta 3)
- HLA-DPB1 (major histocompatibility complex, class II, DP beta 1)
- HLA-DRB1 (major histocompatibility complex, class II, DR beta 1)
- HLA-DRB4 (major histocompatibility complex, class II, DR beta 4)
- HLA-DRB5 (major histocompatibility complex, class II, DR beta 5)
- HLA-DOB (major histocompatibility complex, class II, DO beta)
- HLA-DMB (major histocompatibility complex, class II, DM beta)
- HLA-DQB2 (major histocompatibility complex, class II, DQ beta 2)

Gene list: MHC class II, beta chain, N-terminal
Link: https://www.ebi.ac.uk/interpro/entry/IPR000353
